Organism: Homo sapiens
Source: Enrichr library Rare Diseases AutoRIF Gene Lists
Set type: genes associated with a disease
Resource: https://amp.pharm.mssm.edu/geneshot/

Genes (32):
- PLN (phospholamban)
- ANKH (ANKH inorganic pyrophosphate transport regulator)
- RAD21 (RAD21 cohesin complex component)
- PKIB (cAMP-dependent protein kinase inhibitor beta)
- ROS1 (ROS proto-oncogene 1, receptor tyrosine kinase)
- KDR (kinase insert domain receptor)
- FOXC1 (forkhead box C1)
- COL10A1 (collagen type X alpha 1 chain)
- BRD7 (bromodomain containing 7)
- SMC3 (structural maintenance of chromosomes 3)
- HSF2 (heat shock transcription factor 2)
- GJB2 (gap junction protein beta 2)
- ESCO2 (establishment of sister chromatid cohesion N-acetyltransferase 2)
- GRIK2 (glutamate ionotropic receptor kainate type subunit 2)
- NRK (Nik related kinase)
- GJB1 (gap junction protein beta 1)
- HDAC2 (histone deacetylase 2)
- FGF2 (fibroblast growth factor 2)
- GFAP (glial fibrillary acidic protein)
- HDAC8 (histone deacetylase 8)
- GJC2 (gap junction protein gamma 2)
- HEY2 (hes related family bHLH transcription factor with YRPW motif 2)
- PITX2 (paired like homeodomain 2)
- CYP1B1 (cytochrome P450 family 1 subfamily B member 1)
- KPNA5 (karyopherin subunit alpha 5)
- NIPBL (NIPBL cohesin loading factor)
- FABP7 (fatty acid binding protein 7)
- FLT1 (fms related receptor tyrosine kinase 1)
- VEGFA (vascular endothelial growth factor A)
- SMC1A (structural maintenance of chromosomes 1A)
- GJA1 (gap junction protein alpha 1)
- UBC (ubiquitin C)

Gene set: Oculodentoosseous dysplasia dominant
